cAMP-dependent protein kinase complex
Schizosaccharomyces pombe, Gene Ontology annotations

An enzyme complex, composed of regulatory and catalytic subunits, that catalyzes protein phosphorylation. Inactive forms of the enzyme have two regulatory chains and two catalytic chains; activation by cAMP produces two active catalytic monomers and a regulatory dimer.

Identifier: GO:0005952
Synonyms: 3',5' cAMP-dependent protein kinase complex; 3',5'-cAMP-dependent protein kinase complex; adenosine 3',5'-cyclophosphate-dependent protein kinase complex; cyclic AMP-dependent protein kinase complex
Parent terms: is a intracellular protein-containing complex; is a serine/threonine protein kinase complex
Aspect: cellular component
Evidence codes: IBA biological aspect of ancestor; IEA electronic annotation; IPI physical interaction

Genes annotated directly (2):
- pka1 (cAMP-dependent protein kinase catalytic subunit Pka1): part of, IPI with cgs1 PMID:21869531; IBA; IEA
- cgs1 (cAMP-dependent protein kinase regulatory subunit Cgs1): part of, IPI with pka1 PMID:21869531; IEA; IBA
